Organism: Dictyostelium discoideum
Source: Gene Ontology annotations
Aspect: cellular component
Evidence codes: IBA biological aspect of ancestor

Genes annotated directly (2):
- sgtA (tetratricopeptide-like helical domain-containing protein): part of, IBA
- DDB_G0270206 (hypothetical protein): part of, IBA

GO term: TRC complex
A protein complex found in yeast that contains GET4, MDY2 (GET5), SGT2, and at least two heat shock proteins, HSP104 and YBR137W. The TRC complex transfers tail-anchored (TA) proteins to GET3 for targeting to the endoplasmic reticulum membrane.
Identifier: GO:0072380
Synonyms: TMD recognition complex
Parent terms: is a ER membrane insertion complex
